# SMARCD1 (SWI/SNF related BAF chromatin remodeling complex subunit D1)

Organism: Homo sapiens
Source: TransmiR v3, ChIP-seq

Level 2: binding at a promoter supported by high-throughput data (1):
hsa-mir-4485
